Gene list: Age stroke diagnosed 4056 raw
Species: Homo sapiens
Database: Enrichr library UK Biobank GWAS v1
Set type: genes mapped to variants associated with a trait
Resource: https://www.ukbiobank.ac.uk/tag/gwas/

Genes (13):
- ATRNL1 (attractin like 1)
- CRIM1 (cysteine rich transmembrane BMP regulator 1)
- USP6NL (USP6 N-terminal like)
- GRM7 (glutamate metabotropic receptor 7)
- HES1 (hes family bHLH transcription factor 1)
- OTOL1 (otolin 1)
- TMEM51 (transmembrane protein 51)
- OLIG3 (oligodendrocyte transcription factor 3)
- COBL (cordon-bleu WH2 repeat protein)
- TSN (translin)
- ZNF236 (zinc finger protein 236)
- LMO7 (LIM domain 7)
- SPANXN3 (SPANX family member N3)
